abnormal protein localization to vacuole
Schizosaccharomyces pombe, PomBase single-locus phenotype annotations

A cell phenotype observed in the vegetative growth phase of the life cycle in which the localization of a protein to the vacuole is abnormal.

Identifier: FYPO:0005490
Synonyms: abnormal protein localisation to vacuole; abnormal protein localization in vacuole; abnormal protein localization to vacuole during vegetative growth
Parent terms: is a abnormal protein localization during vegetative growth
Child terms with annotated genes: abolished maintenance of protein localization in vacuole, with protein secreted (2)

Genes whose perturbation gives this phenotype (3):
- isp6 (vacuolar serine protease Isp6): isp6-39 (partial_amino_acid_deletion, Not assayed or wild type, microscopy) PMID:42454989
- pik3 (phosphatidylinositol 3-kinase Pik3): pik3delta (deletion, microscopy) PMID:42454989
- psp3 (serine protease Psp3): psp3-22 (partial_amino_acid_deletion, Not assayed or wild type, microscopy) PMID:42454989
